# Propofol

Organism: Homo sapiens
Source: Enrichr library IDG Drug Targets 2022
Set type: protein targets of a drug or compound
Resource: https://drugcentral.org/

Genes (26):
- ALOX15 (arachidonate 15-lipoxygenase)
- CA1 (carbonic anhydrase 1)
- CA2 (carbonic anhydrase 2)
- CYP2C9 (cytochrome P450 family 2 subfamily C member 9)
- FAAH (fatty acid amide hydrolase)
- GABRA1 (gamma-aminobutyric acid type A receptor subunit alpha1)
- GABRA2 (gamma-aminobutyric acid type A receptor subunit alpha2)
- GABRA3 (gamma-aminobutyric acid type A receptor subunit alpha3)
- GABRA4 (gamma-aminobutyric acid type A receptor subunit alpha4)
- GABRA5 (gamma-aminobutyric acid type A receptor subunit alpha5)
- GABRA6 (gamma-aminobutyric acid type A receptor subunit alpha6)
- GABRB1 (gamma-aminobutyric acid type A receptor subunit beta1)
- GABRB2 (gamma-aminobutyric acid type A receptor subunit beta2)
- GABRB3 (gamma-aminobutyric acid type A receptor subunit beta3)
- GABRD (gamma-aminobutyric acid type A receptor subunit delta)
- GABRE (gamma-aminobutyric acid type A receptor subunit epsilon)
- GABRG1 (gamma-aminobutyric acid type A receptor subunit gamma1)
- GABRG2 (gamma-aminobutyric acid type A receptor subunit gamma2)
- GABRG3 (gamma-aminobutyric acid type A receptor subunit gamma3)
- GABRP (gamma-aminobutyric acid type A receptor subunit pi)
- GABRQ (gamma-aminobutyric acid type A receptor subunit theta)
- HCN1 (hyperpolarization activated cyclic nucleotide gated potassium channel 1)
- HTR2B (5-hydroxytryptamine receptor 2B)
- HTR2C (5-hydroxytryptamine receptor 2C)
- PTGS1 (prostaglandin-endoperoxide synthase 1)
- SLC6A2 (solute carrier family 6 member 2)
